Organism: Homo sapiens
Source: TFLink, small- and large-scale evidence (part 1 of 2)

Targets (4814):
ZBTB24, GNAI2, TSR3, COX20, WFDC1, TBCEL, MIB1, AKNA, FAM25G, RPRD1A, MAPRE1, KIAA0930, BCL7B, ZNF234, NBL1, EFCC1, H2AC11, KSR1, EPHB2, SPATA12, RBX1, TSEN15, LILRB3, CDK12, TRIM32,
INTS8, KRT15, ANAPC11, MKKS, ILKAP, ZNF668, RSRC1, CNPY3, PAX6, CLIP3, ALDH1A2, SALL2, CEP55, NFYB, ZFAND1, RSPRY1, ZFYVE19, PLA2G4F, RELB, MUL1, ZNF85, GOSR2, SAMD11, MRPS22, HNRNPK,
APOBEC3B, SLC25A24, TIMP1, DESI2, CCDC88A, CDH1, RGS9, PITPNB, LOXL4, NSUN3, CRELD1, SUMO3, SRR, FGGY, RPL26, ACAP2, CRELD2, GOLGA8B, CDC6, SQLE, WSCD2, DNAJC3, ZNF680, SAP30L, TRAM2,
TMEM94, TYROBP, HIPK2, ZBTB22, ICAM1, HMG20B, NDUFA6, C1GALT1, MTOR, RPN2, PLIN5, WIZ, ARHGAP25, QSOX1, PDP2, SEC62, ALS2, CLN6, UBR5, FAM117A, ALYREF, IL22RA2, CHGA, CCRL2, CALU,
DMPK, GCAT, BORA, NRXN2, UBXN11, MRPL51, LRRC59, CCT7, EIF4ENIF1, CRYBG1, SYP, LRIG1, SYCP2, ZNF709, CARINH, IL17D, C19orf73, KCNK5, BNIP3L, SNX15, OSM, ZNRF1, TAFA2, ZNF552, DVL3,
HACL2, ZMYM2, RGS22, PFAS, ARHGAP21, EFNB3, GAB2, USP9X, THADA, CDV3, PLEKHA4, PORCN, GLP2R, RCOR1, MRPL11, ZNF416, ADAM18, CACNA1I, CELA2B, CDCA4, MAN2B1, OR10H4, PIGN, HDAC6, ZNF177,
FKBP14, ARHGAP8, CFAP61, ISCA2, FKBP1A, KLK10, PATZ1, TTF2, ZNF594, CYB5A, ADGRE5, SCAMP2, CCDC91, SSR1, TCERG1, ATP2A3, PLPP3, ACBD4, SLC25A35, RBM15, KRABD5, MAF1, MAP4K2, HNF4A, NANOS3,
TUBGCP5, IRF2BP1, RRP9, SLC25A42, HSPG2, JMJD8, CFAP57, PLXND1, LIG1, SCML1, ARPIN, C14orf39, GTF2H4, ARID4B, TRNT1, FCRL5, MTHFD1, KDM8, KANK2, CRB2, AIMP2, SNRPF, ITM2C, TCP1, SESN1,
PPP2R5B, E2F1, DNPEP, KPNB1, KLHL25, MND1, CENPM, TTC4, RNF181, TLK1, ADGRE1, SET, SGSM2, FAM120AOS, PRH1, PTPRN2, GHRH, MLXIPL, MCAT, FAM161A, DROSHA, HMGB2, CDC25A, MAP3K7, LOXL1,
AURKAIP1, ESPL1, LRP1, HORMAD2, SLC9A5, SEMA3F, MATK, MZT2B, POLR3H, KRT75, PLEKHA5, SLX4, GOLPH3L, FTH1, RPS11, RAB11FIP1, NINJ2, ZNF346, MTFP1, SMDT1, ABHD3, ZNF436, ZKSCAN2, PWWP3A, MVD,
FBXW8, LARP1B, POLR3K, NANS, CRYBG3, DLG1, UGP2, DRC3, NDUFV2, ZFP36L2, HDHD5, MSL3, MCM10, SLC43A1, TECR, FDPS, ZNF367, ARPC4-TTLL3, IL2RB, MIER3, PDIA6, SETD5, TAF6L, SLC30A8, NR2F6,
ZBTB11, PDK2, SPEN, WIPI1, IFITM3, GNB2, ZNF587B, NIBAN3, ABTB2, NDUFAF8, CLEC19A, RNF34, ZNF280A, HOXB2, SPRED2, PEBP1, MED22, MYL11, PACSIN1, ZFP91-CNTF, NUP98, SLC15A3, KISS1, SELENOF, ACTR3C,
RPS19, YKT6, SRCAP, ARL13B, BTRC, FBXW2, DDX51, LLGL1, SIRT6, ACTMAP, SCN8A, CRYGN, VARS1, BTN3A2, YJU2, CSF3R, LRSAM1, C3orf18, VARS2, NUAK2, MAFF, MYO5C, CELF6, RAB27A, UQCC5,
RPS9, MEGF8, ERC1, IFFO2, PITPNA, CPT1A, LENG8, COPG1, MAU2, MBD6, RAB11B, NMU, HNRNPA1, DNAJB5, RAB8A, H2BC21, ZNF772, RAET1E, C1orf174, TRPT1, PRR14, ATP5MC1, KEAP1, FAM25A, SRRT,
EP400, UBA1, WAS, STING1, BRAP, GNA11, SYT3, SHKBP1, EXOC7, CYGB, CALB1, SPEG, SH3GL3, LMOD1, CCNG1, MMP11, CIAO1, SH3TC1, AK5, CYP1A1, CISD2, CLEC3A, ATP8B3, SEPTIN7, VPS26C,
MIER1, EIF2D, ZNF493, NEBL, STXBP1, TXNDC16, TDRD3, FAM156A, TPRX1, PPIE, RNF121, STARD4, H2AC6, CAMTA1, GTF2B, COQ8A, CHI3L1, C2orf81, ULK3, SPACA3, PGLYRP1, TRIM45, FAM20B, FBXL5, SLC6A6,
MPRIP, SLC38A10, MAFK, PDLIM4, COX6B1, HGH1, TRPV1, ADGRB2, TAX1BP3, PSCA, NANP, LIN7C, SP9, TNIP1, ABCB9, CRY1, SIVA1, ZNF563, CYB5D1, NCOA4, XBP1, BUD31, PCSK4, PIGA, SHFL,
CNBP, SCNN1D, WDR37, SEC63, SAYSD1, ELP6, CALN1, SLC35E1, SH3BGR, RAD21, CDCA3, ASXL1, MACF1, SLC39A7, SCYL1, SLC7A6, POU2F2, STAT1, GADD45B, SEC14L5, ALDH3B1, PDE4C, TRAPPC2B, IPMK, PNPO,
FAABTP, BMERB1, E2F6, STON2, LARGE1, ZNF687, MCOLN1, DTD1, GMDS, OGFOD1, PDLIM7, ARID5A, PROSER2, UBE2D1, POLR1E, PLAG1, BANF1, ARF3, ANKRD12, HNRNPAB, TFCP2L1, SLC68A1, NLRP14, NOL12, OTULINL,
SBSN, XPNPEP1, EFCAB6, SNRPA1, RAB8B, STMN1, FADS1, CCZ1B, FASTKD3, TTYH2, ENHO, ARID4A, CFAP20, SUN2, ZNF24, SRRD, C20orf96, DGCR8, CLYBL, UBE2W, POP5, SLC66A1LP, EFNB2, PPP1R16B, OIP5,
SNAPC3, SPAG1, PCNX1, CASTOR1, ATP6AP1L, STK11, CDH23, ARPC4, ZNF627, TRAPPC10, SEC24B, GGPS1, ZBTB25, MRPL20, EPB41, BPIFB1, ALKBH3, MFSD6, HOXD1, RASSF4, ARHGAP33, DPY19L3, BTN3A1, KCNA6, MSX1,
ARL2BP, SEMA4B, ACSM4, PPOX, EXOSC1, LTBP4, TFAP4, SUSD4, ZSWIM7, ATP5PB, CARHSP1, PTPRA, LYL1, STIM1, ID2, ECT2, ACTL6B, DCXR, CCDC159, SSX5, TMUB2, IFT122, PPP2R5E, CNIH2, SRSF6,
TMEM45A, G3BP1, PADI2, PIN4, SMARCC1, STT3A, MPP1, PPP4R3B, NAV2, RRN3, TTC12, BZW1, NSD3, EPB42, DNAH1, CCNF, HBA1, NASP, CAMK2B, HBE1, FGF9, KCTD10, PPP1R42, ORC5, CEP192,
GNG7, TRIM36, TMEM170B, DCTN2, PSMA5, COL1A1, SETDB2, TXNRD1, FTCDNL1, COX7B, NAA35, GNL2, CACNA2D4, SPTBN4, ZC3H7A, CCNJ, TARS2, PHYH, LRP12, ZBTB9, RAB11FIP4, MRPL4, PRICKLE4, ALDH7A1, RNF20,
CCDC18, DIDO1, SLC25A43, ZBTB20, DOHH, LITAF, HBP1, MAFA, TRPM6, WDR89, BEGAIN, NUP153, AKR1C1, SPMIP4, TENT2, H2AC20, GLE1, ZDHHC5, CLUH, BLTP2, NCAPG2, TFPT, AGFG2, KBTBD2, NEMF,
MICOS10-NBL1, AMN, MXI1, SP3, DNAJC27, ZNF526, KBTBD3, PSMG3, GZF1, MATN2, TAB3, SPTB, TOR1AIP2, FAM185A, H2AC21, CWC15, SSX1, C18orf32, UCK2, CNNM3, ZCCHC2, STN1, ARRDC4, SNRPE, SLC25A13,
PNPLA4, H2AC4, INTS15, SLC13A4, UBTF, POLE2, CHCHD7, NKAP, TMEM86A, RARA, FASTKD1, USP5, AGO3, NOXO1, SUV39H1, MYO10, CHD2, MPC1, SP110, CCNP, TSPYL6, PKD2L2, SIRT2, KMT5A, ZWILCH,
RUNX1, PNCK, COL4A2, SSR3, RPLP0, RPS18, PRKDC, ZBTB42, ADCY7, MRPL48, GLO1, SATB2, SGMS1, PLXNA2, ASL, RSPO1, FHIP2B, ATM, SYNPR, CEMIP, SMG5, EPB41L5, NMT1, KLF6, LINS1,
C22orf39, LRRC8B, QPCT, MRPL37, DHFR2, NDRG4, TMEM273, TSPAN15, CCDC120, YJU2B, MNX1, PFDN4, ZNF703, WNT3, BRI3, PSMD5, NME3, MFNG, TMEM150A, SLC2A6, STARD5, CD70, FAM228B, ARHGEF15, DNAJC6,
MT2A, THAP2, RPH3A, RHOB, GLIPR2, HPS4, HMBS, RBM10, SPRYD7, TPD52L2, CHRDL2, PRKCZ, WARS1, CTSD, SOCS5, ARHGEF10, ACTR2, ABCC8, FNIP1, C12orf60, ZNF236, RPL13A, MYO19, BIVM, RIMBP2,
SZT2, DIAPH3, SLC9D1, EMD, UIMC1, PHTF2, FIZ1, PRPF8, MFSD12, KHK, ZNF326, SAMD14, VSTM2L, PHF14, GTF2E2, SMYD4, GXYLT1, MGAT1, MICU3, PNKD, F5, TGFB3, PPP1R12A, UBE2D2, MRPS7,
RBM20, ARL4A, RPS28, CLEC4C, GGA1, ZSCAN18, STK4, DNAH14, BLOC1S3, ACMSD, MYO18A, LRRC25, IL23R, HMMR, PDHA1, CNOT1, FBH1, CHP1, C16orf95, PNLIPRP1, TMEM245, LCMT1, FCHSD2, REX1BD, PARP3,
TIPARP, ADRM1, TRAPPC6A, TRAJ37, H2BC14, HYDIN, PBLD, RGS10, DDIT3, CMC2, ARHGAP18, SAMTOR, WDR83, QDPR, SMIM7, HMGA1, CCNB2, SLC38A3, ADGRD1, TRABD2B, KCNH1, TCEANC, MAP4, STX7, NHERF1,
MED17, SYN3, UPF3A, CBLN3, CD82, PDPR, KIF5B, NEDD4L, NKRF, RBPJ, ZGLP1, RBL2, BTBD10, FURIN, CECR2, NRDC, DDHD2, IER5L, TMEM151A, TNFRSF18, BRIP1, EFCAB12, SSX3, CLPSL1, SARM1,
SPRTN, GALK1, CDR2, TM6SF1, ZDHHC24, CD2AP, STPG1, LAIR1, TUBA8, RASL11B, CCDC51, TAF4, NUP43, RNF6, GDI2, GPBAR1, CEP41, RNF166, INPP5A, MORF4L2, FER, ZSCAN31, NDUFA2, TAF6, MSMO1,
MANF, RPL12, EIF4E3, KMT2C, DNAAF1, CDKN2D, IL5RA, DBR1, CENPT, ZNF250, AEN, BCL9L, MRRF, DCAKD, DUSP23, POMT2, LDAF1, KLHL6, ATPAF2, H2AX, DPF1, DUSP14, DKC1, CASKIN2, CR1L,
FSD1, TSHZ2, H3C1, UNC93B1, ERH, SIX1, SLC1A6, TM7SF2, NANOS1, NOS3, DRAM1, SLC25A1, RGS9BP, ZNF77, PIMREG, SMARCD3, NBR1, PISD, DYNC2I1, VWCE, ZFPM2, CABIN1, SMPD2, NDRG1, CFAP221,
KAZN, ACSM3, EDDM13, TMED9, UVSSA, FKRP, GPRIN1, FBXO17, CRACR2A, DHRS3, PARP15, DNMT3B, BAZ1B, KIAA1328, ADAT2, PSMB10, DES, PLB1, LRRC28, RFC4, CKAP2L, ANKMY2, DOLPP1, TRIP10, PIGH,
RCCD1, LEO1, ABCC11, HLA-DPB1, PLAC1, HSPA1L, SSBP4, BAG2, CDC25B, WDTC1, SUPT4H1, SMTN, ZNF10, B3GNT2, DHX30, GYPC, PRODH2, TDRD7, TRADD, SGK3, DCTPP1, MELK, ALKBH5, HADH, CACNA1A,
DDX17, HINFP, TBC1D10B, CPNE9, GABBR2, ACLY, BLVRB, PDIA3, NFYC, LYRM7, ANKRD9, GNA12, KANTR, SUPT3H, CRKL, RAB5B, ANKRD34A, UBB, CORO7, TRAJ5, TMEM38A, TBC1D5, INTS9, UBE2Q1, RFTN1,
LRCH4, NSMCE1, GATM, KRTAP10-12, CHIC2, RNF14, SDHC, ZNF681, FOXA3, EN1, ACO2, OR10H3, GFPT2, MON2, TBL1X, TMEM40, HBG2, INSIG1, UBXN2B, SEC14L1, NRBP2, SRPRA, NLRX1, DCK, PDE4A,
KXD1, DRC9, COTL1, CTIF, CAPN12, POU2AF1, PSMG1, PNRC2, PSMB3, TMPO, POLR1G, GTPBP1, H2BC5, SETD1B, QRSL1, PGLYRP2, CEP164, SLC25A3, PKMYT1, STAMBP, SSU72, BPIFB3, H2BC1, BCAS4, PAN2,
CIRBP, GLG1, PGM3, DGLUCY, TP53BP1, AMD1, LAMTOR4, NUCB2, PAX9, UHRF2, AK7, UBP1, SLC22A15, GRIP2, ACSBG2, MOB3A, DMKN, TADA2B, CPED1, FHIT, APOLD1, BTBD1, EGFL7, EGLN2, ACSF3,
DDX39B, LAG3, CMBL, PLD3, APC2, GCHFR, PLD6, GRIN2A, KIF18B, SRP19, NIBAN2, WDR46, KLHL41, FBXL13, B9D1, ERC2, R3HDM1, PIPOX, MYO1H, USP35, MRPS2, GLCE, TRIML2, ARID3A, ATF6B,
MKRN2, MSTO1, LST1, NRBF2, PEX14, BANP, RAD51B, ADORA1, TELO2, RAP1GAP, TMEM127, PACS2, GLTP, OR9Q2, SNAP23, NTRK3, ZNF808, SPECC1, BBS2, SREK1, RASGEF1A, CHKB, ZNF354B, OXLD1, KRT16,
SCNN1G, PGPEP1, YTHDF2, TEPSIN, PRKACA, MLLT1, AGPAT3, GPR108, GID4, SQSTM1, NLRP8, B3GNT5, MAD2L1BP, HEXD, PDIA5, MYLK4, PRMT2IP, TAF5L, PIAS4, PDGFRB, C11orf68, ANGEL1, DTX4, ELOVL1, SARNP,
PAFAH1B3, EVA1B, RABEP1, NMNAT1, TTC9C, ACOT8, NCOA6, AQP10, SPAG17, ZNF286A, MGAT2, KLK15, H6PD, WDR62, ARMH1, KLF11, CERS6, LUC7L3, PAF1, DPEP1, VRK3, LGALS12, STK16, DOK4, TMEM183A,
FKBP8, ASTN2, CHCHD10, NFE2L2, TES, SLC51A, HSCB, SDC4, VSTM4, HNRNPH3, JTB, PLD2, CHKB-CPT1B, GABRB3, PHF19, ARMC6, PRSS16, CNST, SMARCA1, MRPL18, TP53I11, SYCP3, HSF1, NUDT19, NUP37,
TSC2, YY1, ZNF768, DCAF16, PPP4R1, CGGBP1, SSR4, CERS4, ZNF776, CES2, ITPR1, ZNF518A, ZNF513, NRBP1, HIGD1A, E2F8, THAP8, PRKCH, PIDD1, CFAP251, TMEM139, DUSP10, SIPA1L1, WRAP73, NXT1,
BARHL2, PRC1, CTSF, SRM, FNDC4, BMAL1, AFG2B, NRL, CARD19, SUN1, CLDN14, ACSM2B, OLIG1, ASH1L, MAPK9, ANKRD27, PPP1R8, PSD4, IL21R, XPO6, STAT2, FGF13, PIGBOS1, USP20, WDR6,
HTR3E, ASAH1, SUPT5H, ATP7B, TJP3, CDH5, ERGIC2, POGK, ADNP, AGBL3, FTL, SCHIP1, PTCD2, ZFP91, WASF2, H2AZ1, GAS2L3, RASSF7, DGAT2, PITPNC1, VSIG10, PTBP1, ZNF66, FUBP1, H2AC7,
ANKS6, MARF1, BCCIP, RPL36AL, GMPPB, MTMR4, WDR59, TOP2B, PTOV1, USP1, SYTL1, SPHK2, MAP1A, TMEM17, CDC5L, SUGP1, SLCO2B1, NCKAP1, ROGDI, USP39, DHDH, PRSS27, CCNB1IP1, CCDC57, ACTR10,
TMEM100, SIRAL2, USP44, PTPN5, C1orf159, POGZ, KRT7, FBXW7, TMTC4, SLC39A3, RACK1, LGALS1, GMFG, HDIP1, CDK9, ABHD8, SPDL1, CEP89, DONSON, FBXO11, TRAK1, ZBTB7A, TSPAN16, CYREN, SMAD2,
KDELR3, DNAJB1, DDR1, RPS6KA5, KLHL8, CCDC148, PMS2, ACBD7, ARHGAP4, GPC1, DUS3L, IL6ST, CD55, MBNL1, DOCK8, TSPO, TAF1B, AGK, SLC12A9, PARS2, TMEM125, POLR3E, ZNF695, ITGAE, NUDT16,
WDR77, LSM4, FXYD5, GARNL3, CLEC4G, SPPL2C, CCNG2, NEK10, GPR3, DUSP19, RPL9, ARL8B, ATP5F1C, RASSF5, TRANK1, TMEM170A, CAMKV, ZC2HC1C, LLGL2, PURA, ZNF564, CENPF, NET1, TRIM35, SAG,
PNKP, ACTR3B, SRC, KDM4A, RPL4, SLC35G1, MEIS1, PARD6B, SFI1, FOXK2, ADAMTSL5, BCL2L11, NOL11, AP1M1, SIN3A, FNBP4, OXSR1, RNF11, ALG6, CAMK2G, HNRNPL, SPINDOC, PABPN1, ADAP2, PYGM,
H2BC4, RTN4IP1, SMARCA2, CFH, METTL17, AMFR, KDM6B, SMG1, PODXL2, AKT2, GPATCH3, FAM3B, VAMP7, DUSP7, USP47, TREX2, TMEM217, CCDC25, PPWD1, GCFC2, TLK2, LDLRAP1, PRRT3, CARMIL1, CHFR,
BOP1, ASMTL, PRR5-ARHGAP8, GCSH, ATG9A, GMIP, AMPD3, PLCXD2, ARHGAP19, SNX11, PALM, ZDHHC16, ALDH3B2, EXOC8, LCN8, TMCC3, SYNM, KLK8, FOXRED1, PPM1H, ALDH18A1, CEACAM16, CCDC12, NTRK1, PARP1,
L3MBTL3, RSPH1, POLA2, RCC1, DNAJB4, C9orf78, OSBPL5, ZCCHC14, OCC1, IQGAP2, TMEM184C, CTDSP2, PDLIM1, PLEKHJ1, PTP4A2, ANKRD24, NFATC2IP, WDR54, MAPK8, ELK4, TOMM7, MAT2B, ADGRA2, EIF5, PSME1,
TATDN2, CD46, LRP2BP, BICRA, NT5DC2, PADI4, PLA2G1B, CNN2, CRYL1, TACC1, PLXNC1, TXN, AAK1, IL40, LINC03040, IQCH, RPL27A, RHBDL1, TARBP2, ALOX5, TMEM234, ARL5C, PCBP3, TBX21, HEATR3,
SIGLEC5, CEP85, ACYP1, FAM53C, UBR3, DNAI3, PAM16, TCEA1, MAZ, VIPR1, UBE2D3, MROH8, SPATS2, SREBF1, OS9, GOT1, RIMOC1, PPFIA3, LAMC3, KIF20B, TBC1D10A, WNT5B, EIF4E1B, ZSCAN20, HNF1A,
PGAP2, NEK2, ADPRS, KANSL3, TMEM14B, BCAS3, ANPEP, EIF4G2, ASH2L, CYB5R4, CBX8, SLC35B1, RCN2, SUCO, IQCN, SLC25A20, TCEA2, CAPZA1, MTCL2, STK25, PFKFB2, ITIH1, ALG5, SLC27A1, UBAP1,
IGF1R, IDH2, MORF4L1, P2RY6, KANK3, DFFA, OPA3, WBP1, UTP25, OVOL3, SPO11, HHEX, FMC1, RAPGEF1, HMGB1, ECHDC2, ATF7, RIOK2, DDX19B, ALKBH1, CCHCR1, CCDC77, CLMN, RASGRP2, VPS37D,
PCYOX1L, NGEF, MEX3C, HES4, RRBP1, H2AZ2, UNKL, SORT1, ANKRD54, ZNF579, OTOA, NAA40, ZCCHC8, TBCD, DYSF, LSM14B, SELENOO, NAP1L4, GRHL1, CPNE5, DDX3X, EXD1, SUCLA2, PACS1, NECAB3,
TMEM256-PLSCR3, GATA4, ADCY10, PTGS1, NOD1, ZNF280D, METTL27, ADGRF3, FAT1, SSBP1, ELOVL5, LZTFL1, ZSWIM3, ALDH1A1, EZH2, GLUL, MNMIP1, GPCPD1, SYNC, HNRNPM, NDUFB4, ERRFI1, CCND3, PSD, IRS2,
TRMT1, SNN, POLRMT, COPS4, HERPUD2, DNAJA3, TSPAN31, ARHGAP27, ELFN1, SPAG16, MAEA, TNFRSF1A, MON1B, FXN, DBP, ZNF566, TOP2A, CALR3, SCRN1, CHRD, EIF2B2, NUCLEOLIN, DEK, YWHAQ, MBOAT2,
CYP2R1, ESRP1, SHOX2, TCF19, SCRN2, NFIC, WBP11, DEXI, MEF2A, NOSIP, PHKG2, CLDND2, STYX, MAP3K9, DUS2, PPP1R1A, OSBPL2, EMID1, MRPL21, TMC6, C8G, SLC15A4, WIPF2, IL10RA, SLC13A3,
SLC41A3, KNOP1, TMEM134, JDP2, USP49, PARP6, TBC1D22B, YPEL5, DBF4B, KIF9, ATP5F1B, MFRP, CDC45, PIGV, ZBTB3, CCNB1, SARS2, COASY, SRRM3, PPP1R16A, CFDP1, RNF135, FZD7, CDCA2, TINAGL1,
STAG1, BCAP31, AK1, CAND1, USP32, MCM5, MS4A3, ZNF213, RPA1, BCS1L, SCRIB, DCUN1D2, MEIOB, PAQR3, CNPY4, ABHD18, SIK3, TOMM40, FAM222A, WASF3, COQ2, ATF7-NPFF, KIF12, EIF1AD, CSHL1,
MFSD11, NTF4, SLC25A37, THEM6, CCN5, SETD3, UNC13A, HACL1, DHRS7B, PEDS1, NFATC4, CIB3, CENPK, SNAPC2, SMARCA5, GBGT1, DNAJC7, SFXN3, CSKMT, TRUB2, ST3GAL3, RHBDF1, PKNOX1, SYNPO, FRMD8,
CSRNP1, CRHR1, DPYSL2, KDM3A, PRDM4, FAM193B, BRAT1, SPTSSA, AK2, ZNF442, NFASC, SCNN1B, ZNF548, ZNF706, KCNJ2, SND1, RIPK1, L1TD1, MCL1, YARS1, STAB2, GDI1, ZFAND4, TNRC6C, DYNLL2,
SC5D, RNF215, PAIP2B, PSMB1, TMEM186, FGF22, TTC21B, MPZL1, TGFBR3, RPL18, DAZAP2, TIMM17A, EML1, DDA1, BKGD, EMC1, MED1, OAZ1, SLC17A7, CNTNAP1, SH2D5, ZNF263, CARNS1, TUBB4B, PDCL,
WDR47, MATCAP1, GOLGA5, ROR2, NSDHL, NVL, ZNF417, TMEM138, C8B, NLRP1, ATP2C2, TNS4, SLC11A1, CDH6, IDH3G, NPR2, CASP10, SLC10A3, CYP4V2, PPP1R10, ZNF276, FAM221B, SENP7, ATP5F1E, ELL,
DNAAF6, C6orf120, RYBP, KLHL26, HS3ST3B1, EPHA2, ELFN2, FMNL3, ORMDL2, CNKSR1, KIF20A, GGT7, SNX21, NUP160, RNF5, TTLL5, INTS3, TMEM160, RAB14, ARMC1, CEP152, XXYLT1, ADD2, LMAN2, TMEM120A,
TKT, CMIP, ENSA, STAU2, FDXR, GALT, RASAL1, ANAPC5, CPLX1, HSD17B3, HSDL1, RABL3, GATAD2B, ENGASE, PPARA, CDAN1, ZFYVE9, CCDC28A, GALNT8, ZNF43, CREB3L2, ARHGEF10L, WDFY4, NIPAL3, FKBP5,
RNF157, STAR, SYF2, ERF, CREBRF, ZNF823, ZNF714, SERTAD3, KREMEN1, HMOX2, CNOT8, GATAD2A, MAPK7, CLTA, PEAR1, MGAT4B, RAVER1, TSLIG3C, ZBTB17, DEDD2, DCAF1, PLEKHM1, PTPN18, GIT1, CHD8,
MEF2D, H2BC13, SHD, RC3H2, NECTIN2, MIER2, HNRNPUL1, GPR85, TBP, NUSAP1, DYRK1A, SDAD1, POLL, CLASRP, SLC26A2, TRIM50, BMI1, DPM2, AK8, EPM2AIP1, VPS9D1, C4orf46, SGO1, TSPYL2, GRN,
RFX5, DCAF6, CDNF, MDM2, PABPC4, ACSL3, PMS1, ZNF766, NUDT18, SYVN1, PLCG2, CEP20, PRAME, FOSL2, CHIT1, TTC16, SYCP1, PRDM11, INPP5B, POLD4, MRI1, GGCT, TMEM9B, TLE2, ZNF700,
CKS2, ZNF20, EARS2, PLIN4, GATA3, ILF2, ZBTB8B, PMF1, NR1H2, SIRT4, TDP1, CIITA, PGAM5, RPUSD3, GGT1, PINLYP, PCDH9, SPACA4, METTL9, SNRNP25, OGFOD2, PPP2R3B, SELENOS, REEP6, RNF7,
LSM1, SGK2, KMT5B, C5AR2, PLPBP, RNF38, SLC5A11, SLC1A5, SMARCC2, BUB3, CCDC78, AXL, CYP2U1, DOCK5, MAD2L2, SLC6A20, SWSAP1, CCDC28A-AS1, ZDHHC12, LRRC27, RS1, RRAGC, SNX12, HSPA1A, MEAK7,
PREX1, SYMPK, ARID1A, AFAP1, LBR, CDHR3, GALNT6, BNIP3, MAK16, CABLES2, AP2A1, ETF1, BRD4, OBSL1, PDK3, WT1, LDLRAD2, SEPTIN9, RCN1, CXXC5, COXFA4L3, MLYCD, NAGK, TPT1, RAB3D,
MAML2, C2orf42, MVK, CACNA1G, LCA5, PLPP1, CREB3L4, CKAP5, OAS3, QRICH1, EIF2AK3, MFSD2A, KIF2A, CKB, CCNYL1, SPTLC2, PAQR4, HDAC10, MPPE1, YWHAB, H2AC14, SEC13, TANGO2, TRAF5, ZNF12,
ZCCHC3, BAP18, EPS15, ACACA, PRRC1, SLC33A2, FABP6, FAM222B, EXOC2, ERMP1, ZBTB40, YIF1B, MZB1, TRMU, TRIM59, GCH1, VKORC1L1, ZNF92, MED19, ISG15, DNASE1, CCNL2, PPP2R2C, TCF3, MAP2K3,
FLNB, B2M, ATG4D, FANCA, KCTD21, PDCD2L, NGDN, CLSTN3, GALNT18, VILL, PSMD4, TRAJ56, PYROXD2, ECE1, RHPN1, EFR3A, FAM174B, MXD3, PLEKHG1, FAM204A, CKM, CYB561A3, BACH1, PLEKHH2, HEMGN,
GBA1, TFDP2, HSF4, UHRF1, PLEKHF1, KCNK1, GINS3, SCN4B, DEPDC1, NARS1, NUDT2, RNF13, ANKRD23, NT5DC4, COX6A2, COL15A1, NBAS, SDC3, NDUFAF6, SPCS2, GPR4, RBAK-RBAKDN, C14orf93, RAMP2, RNF169,
MIA-RAB4B, EEFSEC, OR13J1, CUEDC1, VBP1, IL23A, ARF1, C7orf57, BRSK2, IP6K1, B3GALT6, TRIM27, KNTC1, MTHFSD, ING3, SLC25A5, AANAT, FOSB, ISG20, TPRN, DNAI4, DHX37, KLHL3, UPRT, SPIRE2,
ZNF675, RBM4B, SYCE2, AIFM3, MARCHF8, CLK3, NDUFV3, SLC25A11, SP2, HOXB3, ANAPC15, GET3, ERBB2, IGSF21, MAPT, CCDC22, XPC, DECR1, AAGAB, MTF1, PDX1, OFD1, NUDT21, DEPDC1B, CEBPA,
SEC22C, SNRPD2, CPA5, LZTS3, ERCC6L2, NAIF1, CAT, CDKN3, PTCH2, KMT2E, ATP5PD, EPHX3, WFS1, PRR13, FLCN, DSE, EIF4E, ZFAND5, ZDHHC18, KIF6, TRIQK, RAB5C, SLC26A1, MEMO1, GOLGB1,
TUBB4A, ZBTB38, MRPS6, NR2C2, DDX23, FBRSL1, MMD, JPT2, RAI1, UBE4B, BRWD1, HMCN2, SLC35F2, AGL, LIMD1, SLC26A9, BBS12, CES5A, RAB26, IQCE, PLA2G6, POP7, ATP6V0E1, L2HGDH, SASH1,
PPM1K, SERPINA1, POLA1, DNAJC11, TMED2, VPS35L, PPP2R5D, VASN, NELFB, ANXA7, SPRYD3, SELENOI, ZNF688, MRPL42, HLA-DMA, TALDO1, MAVS, C3, SLC60A2, CTNND1, SMURF2, CLIC5, DHX16, PSMG2, CNTN2,
UBC, PYCR1, RRM1, CD209, CIC, ZFP30, IGHMBP2, TRPV3, WDR73, RMND5B, F12, VRK1, TTLL11, FAHD1, ATG16L1, NMUR2, DNMT3A, ZNF646, LIMK1, NCK1, RRM2, ARL16, SOD1, TCAP, FCHO1,
PDCD4, CES4A, SENP3, SLC4A7, SPDEF, NR2C2AP, SLC22A8, ESYT2, DHODH, R3HDM4, TMPRSS4, HSD17B12, PGK1, PTP4A3, LIPG, MAN1A1, CBLB, MROH1, PNPLA5, RAB44, ZNF724, XAB2, KISS1R, KIF22, TGFBI,
TCTN1, RPS6KL1, ARHGEF25, ADARB1, PTPN4, CNOT12, ME2, ERCC8, BNIPL, DUSP3, CFAP119, DPP9, RPS6KA1, B3GAT3, KDM4B, AAMP, SAXO6, AGRN, FAM117B, ABHD2, ANKRD39, ANP32A, AIRIM, RPAIN, ZNF846,
PDE6D, MNS1, MYL12A, TMEM45B, SLC35B4, ORC3, COL4A6, FBXO25, CAND2, RGL3, TNKS, ANXA3, FCER2, MAP2K2, COPB2, LSR, PIK3R3, ODAD3, ZNF696, TOX2, ZBTB7B, PIERCE1, NGLY1, GORASP1, MYLIP,
ATG14, CISH, PHF5A, SH2D2A, MR1, KDM2B, LGALS4, DRC12, TSC1, TTLL9, TPP2, SACM1L, LTO1, MAP2K1, RIOK3, AZIN2, TCF15, FBLN2, SP1, TTYH3, ACTL6A, CAGE1, ATP2A1, CHST12, FAM76A,
CEP112, TMEM135, TCTN2, ARHGAP22, ZNF423, POMGNT1, KLHL22, STARD9, TIGAR, COG8, AQP2, INKA2, SPC25, JPT1, POR, ANO1, POFUT4, TMEM256, CDC23, EMX1, RAB1A, PPIB, AGPS, FZD4, EHD2,
TFCP2, ACTN3, SERGEF, PRKAB2, CHAC1, ARL2, CETN3, ACSL5, NCKAP1L, GART, KPNA2, ARL6IP1, ATP1B1, SLC36A4, RHOT2, PSME2, WWOX, HEXIM2, DOCK2, SFPQ, KCNC3, MAPKAPK3, DGUOK, CCDC136, CIMIP5

Transcription factor: RBM25 (RNA binding motif protein 25)
